Organism: Rattus norvegicus
Source: Alliance of Genome Resources disease annotations
Evidence codes: IEA electronic annotation

Associated genes (1):
- Cfap52 (cilia and flagella associated protein 52): implicated via orthology, IEA based on CFAP52 (Hsa)

Disease: visceral heterotaxy 10
A visceral heterotaxy that is characterized by a failure to generate normal left-right visceral asymmetry during embryogenesis, which can result in heterotaxy syndrome or situs inversus totalis and that has material basis in homozygous mutation in the CFAP52 gene on chromosome 17p13.
Identifier: DOID:0051024
Synonyms: autosomal visceral heterotaxy 10 with male infertility; HTX10; Visceral Heterotaxy 10, Autosomal
Parent terms: is a autosomal recessive disease; is a male infertility; is a Visceroatrial Heterotaxy, Autosomal Recessive
